Organism: Homo sapiens
Source: HGNC gene groups

Members (19):
AMBP APOD APOM C8G LCN1 LCN10 LCN12 LCN15 LCN2 LCN6 LCN8 LCN9 OBP2A OBP2B ORM1 ORM2 PAEP PTGDS RBP4

Gene group: Lipocalins (LCN)
The lipocalins are a family of proteins which transport small hydrophobic molecules such as steroids, bilins, retinoids, and lipids. They share limited regions of sequence homology and a common tertiary structure architecture. This is an eight stranded antiparallel beta-barrel with a repeated + 1 topology enclosing an internal ligand binding site.   These proteins are found in gram negative bacteria, vertebrate cells, and invertebrate cells, and in plants. Lipocalins have been associated with many biological processes, among them immune response, pheromone transport, biological prostaglandin synthesis, retinoid binding, and cancer cell interactions.
Identifier: HGNC group 631
Parent terms: subgroup of Calycin structural superfamily
